mitochondrial complex 2 deficiency, nuclear type 4
Homo sapiens, GenCC gene-disease validity submissions

Identifier: MONDO:0030974

Genes (1):
- SDHB (succinate dehydrogenase complex iron sulfur subunit B): strong (autosomal recessive, Labcorp Genetics (formerly Invitae)) PMID:22972948 PMID:26642834
